Organism: Danio rerio
Source: Gene Ontology annotations
Aspect: biological process
Evidence codes: IBA biological aspect of ancestor

Genes annotated directly (1):
- acd (ACD shelterin complex subunit and telomerase recruitment factor): involved in, IBA

GO term: negative regulation of telomere maintenance via telomerase
Any process that stops, prevents, or reduces the frequency, rate or extent of the addition of telomeric repeats by telomerase.
Identifier: GO:0032211
Synonyms: down regulation of telomere maintenance via telomerase activity; down-regulation of telomere maintenance via telomerase activity; downregulation of telomere maintenance via telomerase activity
Parent terms: is a regulation of telomere maintenance via telomerase; is a negative regulation of telomere maintenance via telomere lengthening; is a negative regulation of DNA biosynthetic process
Regulates: negatively regulates telomere maintenance via telomerase
